Compounds and their targets, Probes & Drugs
Organism: Homo sapiens

PD243707: HRH3 (biochemical pActivity 7.38)
PD241847: HRH3 (biochemical pActivity 7.4)
UCL1972: HRH3 (biochemical pActivity 7.41)
PD242191: HRH3 (biochemical pActivity 7.42)
PD093038: HRH3 (biochemical pActivity 7.42); SLC6A4 (biochemical pActivity 7.71)
PD242482: HRH3 (biochemical pActivity 7.43)
PD178279: HRH3 (biochemical pActivity 7.43; cellular pActivity 8.3)
Piperazine carbamate/urea derivative 2: HRH3 (biochemical pActivity 7.43; cellular pActivity 8.74)
PD241808: HRH3 (biochemical pActivity 7.47)
PD242100: HRH3 (biochemical pActivity 7.47)
PD181540: HRH3 (biochemical pActivity 7.48)
PD178934: HRH3 (biochemical pActivity 7.4; cellular pActivity 8.3)
PD092674: HRH3 (biochemical pActivity 7.5); SLC6A4 (biochemical pActivity 7.68)
Piperazine carbamate/urea derivative 5: HRH3 (biochemical pActivity 7.51; cellular pActivity 8.62)
Phenoxypiperidine derivative 2: HRH3 (biochemical pActivity 7.52)
PD241293: HRH3 (biochemical pActivity 7.52)
APLYSAMINE: HRH3 (biochemical pActivity 7.52; cellular pActivity 7.52)
PD178277: HRH3 (biochemical pActivity 7.52; cellular pActivity 8.3)
PD242823: HRH3 (biochemical pActivity 7.53)
PD241324: HRH3 (biochemical pActivity 7.54)
PD179919: HRH3 (biochemical pActivity 7.55)
PD241778: HRH3 (biochemical pActivity 7.55)
PD242009: HRH3 (biochemical pActivity 7.55)
PD182183: HRH3 (biochemical pActivity 7.57)
PD242126: HRH3 (biochemical pActivity 7.58)
PD243071: HRH3 (biochemical pActivity 7.6)
PD241775: HRH3 (biochemical pActivity 7.62)
PD178398: HRH3 (biochemical pActivity 7.64; cellular pActivity 7.51)
PD241777: HRH3 (biochemical pActivity 7.67)
PD241949: HRH3 (biochemical pActivity 7.68)
PD241979: HRH3 (biochemical pActivity 7.68)
PD243417: HRH3 (biochemical pActivity 7.68)
LML134: HRH3 (biochemical pActivity 7.6; cellular pActivity 8.96)
PD241316: HRH3 (biochemical pActivity 7.7)
PD242014: HRH3 (biochemical pActivity 7.7)
PD243176: HRH3 (biochemical pActivity 7.72)
PD242056: HRH3 (biochemical pActivity 7.74)
PD243529: HRH3 (biochemical pActivity 7.74)
PD242040: HRH3 (biochemical pActivity 7.75)
PD092680: HRH3 (biochemical pActivity 7.75); SLC6A4 (biochemical pActivity 8.07)
